# METTL10

Organism: Homo sapiens
Source: miEAA, NPInter mature

microRNAs (23):
hsa-miR-1322, hsa-miR-3121-3p, hsa-miR-369-3p, hsa-miR-633, hsa-miR-374b-3p, hsa-miR-335-3p, hsa-miR-664a-3p, hsa-miR-1287-5p, hsa-miR-590-3p, hsa-miR-665, hsa-miR-132-3p, hsa-miR-548l, hsa-miR-154-3p, hsa-miR-1299, hsa-miR-21-3p, hsa-miR-410-3p, hsa-miR-212-3p, hsa-miR-101-3p, hsa-miR-212-5p, hsa-miR-205-3p, hsa-miR-133b, hsa-miR-133a-3p, hsa-miR-374a-3p
